miRNA-mediated gene silencing by inhibition of translation
Gallus gallus, Gene Ontology annotations

An RNA interference pathway in which microRNAs (miRNAs) block the translation of target mRNAs into proteins. Once incorporated into a RNA-induced silencing complex (RISC), a miRNA will typically mediate repression of translation if the miRNA imperfectly base-pairs with the 3' untranslated regions of target mRNAs.

Identifier: GO:0035278
Synonyms: down regulation of translation involved in gene silencing by miRNA; down-regulation of translation involved in gene silencing by miRNA; downregulation of translation involved in gene silencing by miRNA; gene silencing by miRNA, negative regulation of translation; miRNA mediated inhibition of translation; negative regulation of translation involved in gene silencing by microRNA
Parent terms: is a negative regulation of translation; is a miRNA-mediated post-transcriptional gene silencing
Aspect: biological process
Evidence codes: IBA biological aspect of ancestor; IEA electronic annotation; ISS sequence or structural similarity

Genes annotated directly (6):
- TRIM71 (tripartite motif containing 71): involved in, ISS
- WTIP (WT1 interacting protein): involved in, IBA; IEA
- AGO4 (argonaute 4, RISC catalytic component): involved in, IEA; ISS
- DDX6 (DEAD-box helicase 6): acts upstream of positive effect, ISS
- LIMD1 (LIM domains containing 1): involved in, IBA; IEA
- AGO3 (argonaute 3, RISC catalytic component): involved in, IEA; ISS

Genes annotated directly: involved in, IEA (5):
- AGO1 (argonaute 1, RISC catalytic component)
- AGO2 (argonaute 2, RISC catalytic component)
- EIF4G1 (eukaryotic translation initiation factor 4 gamma 1)
- EIF6 (eukaryotic translation initiation factor 6)
- TNRC6A (trinucleotide repeat containing 6A)
